Organism: Homo sapiens
Source: DisGeNET, all sources
Class: Neoplastic Process

Score 0.1 to 0.3 (9):
MLH1, MSH2, BRCA2, GSTM1, MSH6, NTHL1, SLC2A1, TP53, RSPO1

Score below 0.1, mostly text-mined (447):
BCL2, CCND1, EGFR, STAT3, PIK3CA, PIK3CB, PIK3CD, PIK3CG, PROM1, CDKN2A, GSTT1, TNF, HPGDS, AKT1, BMI1, CASP3, HIF1A, MMP9, NOTCH1, S100A4, NR1H2, XRCC1, ADH1B, ERGIC1, CDH1,
CYP1A1, EPHX1, ERCC1, ERCC5, IFI27, MDM2, NBN, PSMD9, PTGS2, SOX2, ZNRD2, DCTN6, SMUG1, TMED7, NLK, PAG1, TICAM2, MIR203A, MIR206, MIR21, MIR23A, TMED7-TICAM2, COMMD3-BMI1, H3P23, H3P10,
NAT2, ADH1C, APAF1, BRCA1, KLF5, RUNX3, CD44, CLDN7, CTNNB1, CYP1B1, EMP1, CTTN, ERBB2, ERCC2, ESR1, GPX1, GSTM2, GSTM3, GZMB, HK2, IL12RB2, IL17A, ITGB1, TACSTD2, MGMT,
MMP14, MT2A, MT-CO2, NME1, MAPK8, PTK2, SLPI, TGFA, TIMP1, VEGFA, VIM, XPC, CXCR4, HMGA2, INPP4B, CCN4, AKR1A1, CAPN10, PARK7, SNHG1, DGCR5, UGT1A1, MIB1, FSD1, FSD1L,
AFAP1-AS1, MIR106B, MIR155, MIR27A, MIR31, MIR34C, MTCO2P12, NAT1, ADAM10, ADH5, ACAN, JAG1, NR0B1, ANXA2, ANXA5, XIAP, ARRB1, ATF3, AVP, BDNF, BSG, CALM3, CAPN1, CAST, CAT,
CAV1, CD14, CD28, ENTPD5, CDKN1A, FOXN3, CCR6, COL7A1, MAP3K8, CREB1, CRYAB, CSF2, CSNK2A2, VCAN, CSTA, CTSB, CUX1, CYP2B6, CYP2C19, CYP2E1, DAPK1, DCN, ACE, ECM1, ELAVL1,
ENG, EPAS1, EPHA7, ERCC4, ERCC6, ESR2, ETS1, EZH2, F3, PTK2B, FGF3, FGFR1, FGFR3, FLT1, FOS, MTOR, FUT4, GABPA, GAPDH, GRN, PDIA3, GSK3B, GSTP1, GTF2H1, HADH,
HCLS1, HLA-B, HOXC6, HES1, HSPA4, HSP90AB1, IFNG, IGF1, IGF1R, RBPJ, IL1B, IL2RA, IL2RB, IL6, CXCL8, ILK, INPPL1, ISG20, KCNH2, KDR, LAD1, LASP1, LGALS1, LIMS1, LOX,
EPCAM, MCL1, MEOX2, MIF, MKI67, KMT2A, MMP1, MMP2, MMP3, MMP8, MMP11, MPO, MPZ, MRE11, MT1A, MT1B, MT1E, MT1F, MT1G, MT1H, MT1JP, MT1M, MT1L, MT1X, MTAP,
MTNR1A, MUC1, MUC2, MYC, NUCLEOLIN, NFE2L2, NHS, NOS3, NTRK2, OGG1, PFN1, PGF, PIK3R1, PLK1, PLOD2, PMP22, POU5F1, PRKD1, MAPK3, PRLR, PTEN, PTPN11, RAD23B, RAN, RARB,
RBP1, PRPH2, RECQL, RELA, RPE65, S100A1, S100A2, S100A8, S100B, CCL20, CXCL12, SH3GL2, SLC2A3, SLC3A2, SNRPD1, SOD2, SSTR2, SULT1E1, AURKA, STK11, SYK, SYT1, TARBP2, TCF4, TCF3,
TCF7L2, TERC, TERT, TGFB1, TGFB2, TGFB3, TIMP2, TIMP3, TLR1, TLR4, TNFRSF1A, TNFRSF1B, TOP2B, UVRAG, WEE1, XPA, XRCC3, ZYX, BTG2, SLC7A5, CHAF1B, SNHG3, OGT, KHSRP, TP63,
SOCS1, TNFSF13, DLEU2, SQSTM1, CLDN1, PTTG1, PDLIM7, CNOT8, RECQL5, ABCG2, MAP4K4, ATG5, ULK2, ZEB2, CHAF1A, RAD50, KHDRBS1, CELF1, PLK2, CKAP4, KLK11, TOPBP1, ADAMTS5, PSIP1, CHEK2,
TREX2, DKK1, SATB2, DICER1, NUP62, SLC7A11, PLA2G15, CADM1, CBY1, DCAF12, PRPF31, SIGLEC7, LAT, PDCD4, SETD2, CD274, CNOT7, DCTN4, GDE1, PTOV1, UGT1A7, ZNF654, LARP6, MEG3, NLRP2,
CNDP2, USE1, ACSS2, CMAS, ALG1, SLC12A9, ACKR3, INTS2, XPO5, CIP2A, ANKRD36B, KMT2C, SLC22A23, GORASP1, WNK1, UBE2Z, ULBP3, ADIPOR2, VTCN1, ELMO3, GGNBP2, STN1, MYCT1, TET1, PDCD1LG2,
SESN2, ATG10, ACCS, SNHG12, UCN2, MLIP, IL17F, KLHDC7B, ARL11, FOXP4, SLCO6A1, FUNDC1, IL23R, NUTM1, GSTK1, LINC-PINT, MIR107, MIR10B, MIR125A, MIR139, MIR140, MIR141, MIR145, MIR149, MIR152,
MIR15A, MIR16-1, MIR192, MIR195, MIR196A1, MIR217, MIR221, MIR26B, MIR29A, MIR296, MIR299, MIR30B, MIR320A, MIR33A, MIR34A, MIR9-1, MIR9-3, WG, MIR375, MIR378A, MIR379, MIR384, MIR423, MIR425, MIR363,
MIR193B, MIR525, POU5F1P3, MT1IP, MNX1-AS1, POU5F1P4, MIR632, MIR657, HOTAIR, MIR885, MIR365A, AD11, MIR1225, MIR1287, MIR1469, MIR1290, MIR3713, PCAT19, MIR4768, CASC9, AK6, LINC02154

Disease: Carcinoma of larynx
UMLS: C0595989
